positive regulation of intracellular signal transduction (GO:1902533)
Caenorhabditis elegans, WormEnrichr library GO Biological Process AutoRIF Predicted zscore

Set type: genes predicted for the term from their co-expression with genes already linked to it

Genes (200):
aakg-1, ace-2, acl-7, aco-2, acy-3, adah-1, adt-2, akap-1, alh-3, alh-8, ampd-1, atgp-1, azin-1, B0303.11, B0546.3, bam-2, bar-1, C15H9.4, C34F6.10, C38H2.2, C44H9.5, C45G7.13, C49A9.6, camt-1, catp-7,
cdap-2, cebp-1, cest-26, cest-32, clh-1, clp-4, copa-1, copb-1, copb-2, cpna-1, crim-1, daf-8, dapk-1, dct-6, dec-7, dhcr-24, dlk-1, dnbp-1, drh-2, eat-17, eat-6, egl-10, egl-4, egl-44, egl-8,
emb-8, epg-5, ets-4, F09G2.1, F13D2.1, F28C1.3, F32B5.6, F41C3.2, F42G2.2, F46G10.2, F46H5.7, F54D1.6, F55H12.3, fard-1, fbxl-1, fdgt-1, fshr-1, gck-3, gcp-2.1, gdh-1, gei-1, ges-1, glna-1, glt-1, glt-4,
gob-1, gon-1, gon-2, gpd-3, gpdh-3, H10D12.2, haf-7, hda-4, hif-1, hir-1, hpo-34, ifb-2, ifo-1, inx-16, ipgm-1, ipla-7, itr-1, itx-1, K02D10.1, K02F3.2, K03A11.5, kcc-1, kcc-2, klf-1, klp-4,
kola-2, kola-5, lfe-2, M04C3.1, mak-1, maph-1.1, math-26, math-3, mbl-1, mca-3, mef-2, mlk-1, mnk-1, mop-25.1, mrp-1, mth-1, ncr-1, ncx-2, nep-17, nep-2, nhr-126, nhr-130, nhr-14, nhr-27, nhr-45,
nhr-5, nhr-88, nhx-4, nhx-8, nkb-1, nkb-3, nrfl-1, nxf-1, ogdh-1, pamn-1, pan-1, par-1, pde-6, pes-7, pgm-2, pgp-11, pgp-3, pho-4, plc-2, pmt-1, pod-2, ppm-2, prk-1, ptr-13, ptr-21,
ptr-24, ptr-8, pyc-1, R07E3.1, R08F11.1, R11F4.1, rbc-1, rig-6, rskn-2, saeg-1, sca-1, scav-1, sma-10, sma-9, smp-2, snf-3, spl-3, swt-1, T01E8.1, T04B8.5, T12D8.9, T19D12.2, T19D12.6, T21C9.6, tax-6,
tbc-14, tep-1, tps-1, tps-2, trak-1, tub-2, unc-116, unc-83, unk-1, vhp-1, W09D10.4, wdr-62, Y38F2AR.12, Y47G6A.5, Y54F10AM.8, Y70G10A.3, Y71G10AR.4, Y92H12A.2, ZC190.4, zipt-2.1, ZK121.2, ZK1290.13, ZK470.2, zmp-4, ztf-17
